microRNA set: BLOC1S6
Species: Homo sapiens
Database: miEAA, miRTarBase mature

microRNAs (48):
hsa-miR-101-3p, hsa-miR-105-5p, hsa-miR-1193, hsa-miR-124-3p, hsa-miR-1286, hsa-miR-143-5p, hsa-miR-147a, hsa-miR-186-5p, hsa-miR-192-5p, hsa-miR-199a-3p, hsa-miR-199b-3p, hsa-miR-215-5p, hsa-miR-218-5p, hsa-miR-219a-2-3p, hsa-miR-222-5p, hsa-miR-2392, hsa-miR-30b-5p, hsa-miR-3123, hsa-miR-3129-5p, hsa-miR-3133, hsa-miR-3176, hsa-miR-3187-3p, hsa-miR-3925-5p, hsa-miR-3935, hsa-miR-3944-5p,
hsa-miR-3976, hsa-miR-3977, hsa-miR-4435, hsa-miR-4701-5p, hsa-miR-4722-5p, hsa-miR-4781-3p, hsa-miR-484, hsa-miR-548s, hsa-miR-5683, hsa-miR-570-3p, hsa-miR-576-3p, hsa-miR-588, hsa-miR-605-3p, hsa-miR-627-3p, hsa-miR-636, hsa-miR-6790-3p, hsa-miR-6818-5p, hsa-miR-6821-3p, hsa-miR-6843-3p, hsa-miR-6848-3p, hsa-miR-7853-5p, hsa-miR-873-5p, hsa-miR-936
